GO term: cell-matrix adhesion
Species: Homo sapiens
Database: Gene Ontology annotations
Description: The binding of a cell to the extracellular matrix via adhesion molecules.
Identifier: GO:0007160
Parent terms: is a cell-substrate adhesion
Child terms with annotated genes: cell-matrix adhesion involved in ameboidal cell migration (2); calcium-independent cell-matrix adhesion (3); calcium-dependent cell-matrix adhesion (1); mesangial cell-matrix adhesion (2); focal adhesion assembly (25); smooth muscle cell-matrix adhesion (2); endothelial cell-matrix adhesion (1)
Aspect: biological process
Evidence codes: IBA biological aspect of ancestor; IC inferred by curator; IDA direct assay; IEA electronic annotation; IGI genetic interaction; IMP mutant phenotype; IPI physical interaction; ISS sequence or structural similarity; NAS non-traceable author statement; TAS traceable author statement

Genes annotated directly (75):
- ADAM15 (ADAM metallopeptidase domain 15): involved in, TAS PMID:9516430
- ADAM9 (ADAM metallopeptidase domain 9): involved in, IMP PMID:15361064
- ADAMTS12 (ADAM metallopeptidase with thrombospondin type 1 motif 12): involved in, IMP PMID:21494557
- ADAMTS13 (ADAM metallopeptidase with thrombospondin type 1 motif 13): involved in, NAS PMID:11557746
- ANGPTL3 (angiopoietin like 3): involved in, IPI with ITGAV PMID:11877390
- BCAM (basal cell adhesion molecule (Lutheran blood group)): involved in, IMP PMID:16236823
- CD44 (CD44 molecule (IN blood group)): involved in, NAS PMID:1922057
- CD63 (CD63 molecule): involved in, IMP PMID:23632027
- CD96 (CD96 molecule): acts upstream of or within, IDA PMID:17847009 | involved in, IBA
- COL13A1 (collagen type XIII alpha 1 chain): involved in, IPI with FN1 PMID:11956183
- COL17A1 (collagen type XVII alpha 1 chain): involved in, TAS PMID:9012408
- COL3A1 (collagen type III alpha 1 chain): involved in, IDA PMID:16912226
- DEFB118 (defensin beta 118): involved in, NAS PMID:11564719
- ECM2 (extracellular matrix protein 2): involved in, TAS PMID:9790758
- EMILIN1 (elastin microfibril interfacer 1): involved in, IMP PMID:18463100
- EMP2 (epithelial membrane protein 2): involved in, IDA PMID:19494199
- FBLN5 (fibulin 5): involved in, TAS PMID:10428823
- FERMT2 (FERM domain containing kindlin 2): involved in, IMP PMID:21325030; ISS; IBA; IEA
- FGA (fibrinogen alpha chain): involved in, IDA (occurs in endothelial cell) PMID:10903502
- FGB (fibrinogen beta chain): involved in, IDA (occurs in endothelial cell) PMID:10903502; IBA
- FGG (fibrinogen gamma chain): involved in, IDA (occurs in endothelial cell) PMID:10903502; IBA
- HOXD3 (homeobox D3): involved in, IDA PMID:7742539
- HPSE (heparanase): involved in, IDA PMID:12773484; IBA
- ILK (integrin linked kinase): involved in, TAS PMID:8538749; IBA
- ITGA1 (integrin subunit alpha 1): involved in, NAS PMID:22451694; IMP (has input collagen type II trimer; has input ITGB1) PMID:24823363; IBA
- ITGA10 (integrin subunit alpha 10): involved in, NAS PMID:19693543; IMP (has input collagen type II trimer; has input ITGB1) PMID:24823363; TAS PMID:9685391; IBA
- ITGA11 (integrin subunit alpha 11): involved in, TAS PMID:10464311; IMP (has input collagen type I trimer; occurs in myoblast; has input collagen type IV trimer; occurs in myoblast) PMID:11518510; NAS PMID:19693543; IMP (has input collagen type II trimer; has input ITGB1) PMID:24823363; 1 more
- ITGA2 (integrin subunit alpha 2): involved in, IMP (has input collagen type I trimer; occurs in myoblast; has input collagen type IV trimer; occurs in myoblast) PMID:11518510; NAS PMID:19693543; IMP (has input collagen type II trimer; has input ITGB1; has input collagen type IX trimer; has input ITGB1) PMID:24823363; TAS PMID:2545729; 1 more
- ITGA2B (integrin subunit alpha 2b): involved in, NAS PMID:19693543; IBA
- ITGA3 (integrin subunit alpha 3): involved in, TAS PMID:1655803; NAS PMID:19693543; IBA
- ITGA4 (integrin subunit alpha 4): involved in, IMP (part of T cell; part of T cell) PMID:18308860; IDA PMID:22232704; IMP PMID:23986478; NAS PMID:30819933; 1 more
- ITGA5 (integrin subunit alpha 5): involved in, NAS PMID:22451694; IBA
- ITGA6 (integrin subunit alpha 6): involved in, IMP PMID:9679049; IBA; IEA
- ITGA7 (integrin subunit alpha 7): involved in, TAS PMID:9354797; IBA; IEA
- ITGA8 (integrin subunit alpha 8): involved in, IMP PMID:24439109; NAS PMID:7768999; IBA
- ITGA9 (integrin subunit alpha 9): involved in, NAS PMID:19693543; IBA
- ITGAE (integrin subunit alpha E): involved in, NAS PMID:38781659; IBA
- ITGAL (integrin subunit alpha L): involved in, IMP PMID:19029120; NAS PMID:19693543; IBA
- ITGAM (integrin subunit alpha M): involved in, IDA PMID:18083624; IBA
- ITGAV (integrin subunit alpha V): involved in, NAS PMID:11877390; NAS PMID:11970960; NAS PMID:19693543; IMP PMID:24658351; 2 more
- ITGAX (integrin subunit alpha X): involved in, NAS PMID:19693543; IBA
- ITGB1 (integrin subunit beta 1): involved in, IMP PMID:18156211; IMP (part of T cell) PMID:18308860; NAS PMID:19693543; NAS PMID:22451694; 5 more
- ITGB1BP1 (integrin subunit beta 1 binding protein 1): involved in, IDA PMID:9281591
- ITGB2 (integrin subunit beta 2): involved in, IDA PMID:18083624; IMP PMID:19029120; NAS PMID:19693543; IBA
- ITGB3 (integrin subunit beta 3): involved in, NAS PMID:19693543; IMP PMID:24658351; IMP (has input VTN; has input ITGAV) PMID:7525578; IBA; 1 more
- ITGB4 (integrin subunit beta 4): involved in, IMP (occurs in keratinocyte; occurs in basal lamina of epithelium) PMID:23496044; IEA; IBA
- ITGB5 (integrin subunit beta 5): involved in, NAS PMID:19693543; IMP (part of mammary gland epithelial cell) PMID:24036928; IBA; IEA
- ITGB6 (integrin subunit beta 6): involved in, NAS PMID:19693543; IBA
- ITGB7 (integrin subunit beta 7): involved in, IMP (part of T cell) PMID:18308860; IDA PMID:22232704; IMP PMID:23986478; NAS PMID:38781659; 1 more
- ITGB8 (integrin subunit beta 8): involved in, NAS PMID:11970960
- L1CAM (L1 cell adhesion molecule): involved in, IDA PMID:22973895
- LIMS1 (LIM zinc finger domain containing 1): involved in, IMP PMID:20926685; IEA
- LYVE1 (lymphatic vessel endothelial hyaluronan receptor 1): involved in, TAS PMID:10037799
- MADCAM1 (mucosal vascular addressin cell adhesion molecule 1): involved in, IDA PMID:18308860
- MKLN1 (muskelin 1): involved in, ISS; IEA
- NID2 (nidogen 2): involved in, IEA; IBA
- NPNT (nephronectin): involved in, ISS PMID:15754038
- PARVG (parvin gamma): involved in, TAS PMID:11171322
- PKD1 (polycystin 1, transient receptor potential channel interacting): involved in, TAS PMID:7663510
- PLAUR (plasminogen activator, urokinase receptor): involved in, IDA PMID:17548516; IMP PMID:28849762
- PPFIA1 (PPFI scaffold protein A1): involved in, TAS PMID:7796809
- PPFIA2 (PPFI scaffold protein A2): involved in, TAS PMID:9624153
- RAC1 (Rac family small GTPase 1): involved in, NAS PMID:18156211; IGI with LIMS1 PMID:20926685
- RSU1 (Ras suppressor protein 1): involved in, IMP PMID:20926685
- SGCE (sarcoglycan epsilon): involved in, TAS PMID:9405466
- SIGLEC1 (sialic acid binding Ig like lectin 1): involved in, NAS PMID:11133773
- SORBS1 (sorbin and SH3 domain containing 1): involved in, TAS PMID:10085297
- THBS3 (thrombospondin 3): involved in, NAS PMID:7558000
- TIAM1 (TIAM Rac1 associated GEF 1): involved in, IMP PMID:20361982
- TMEM8B (transmembrane protein 8B): involved in, IMP PMID:15498789
- TSC1 (TSC complex subunit 1): involved in, IMP PMID:10806479
- VCAM1 (vascular cell adhesion molecule 1): involved in, IDA PMID:18308860
- VCL (vinculin): involved in, TAS PMID:20086044
- VTN (vitronectin): involved in, IDA PMID:10022831; IGI with ComplexPortal:CPX-1795 PMID:22505472; IDA PMID:28849762; IBA; 1 more
- ZYX (zyxin): involved in, IC (occurs in mammary gland epithelial cell; happens during transforming growth factor beta receptor signaling pathway; happens during integrin-mediated signaling pathway) PMID:24036928; IEA

Genes annotated directly: involved in, IBA (16):
- ITGBL1 (integrin subunit beta like 1)
- FREM3 (FRAS1 related extracellular matrix 3)
- STRCP1 (stereocilin pseudogene 1)
- TNN (tenascin N)
- OTOA (otoancorin)
- FERMT1 (FERM domain containing kindlin 1)
- STRC (stereocilin)
- FN1 (fibronectin 1)
- FREM1 (FRAS1 related extracellular matrix 1)
- FRAS1 (Fraser extracellular matrix complex subunit 1)
- FREM2 (FRAS1 related extracellular matrix 2)
- MSLN (mesothelin)
- MSLNL (mesothelin like)
- FERMT3 (FERM domain containing kindlin 3)
- ITGAD (integrin subunit alpha D)
- CD34 (CD34 molecule)

Genes annotated directly: involved in, IEA (7):
EPDR1, MUC4, NID1, SNED1, SVEP1, TECTA, TNS1

Shown not to apply (1):
- ITGB8 : involved in, IMP PMID:7525578

Complexes and other annotated entities (25):
- 155 kDa platelet multimerin complex: involved in, IEA
- EMILIN1 (elastin microfibril interfacer 1): involved in, IMP PMID:18463100
- Integrin alpha1-beta1 complex: involved in, NAS PMID:22451694
- Integrin alpha10-beta1 complex: involved in, NAS PMID:19693543
- Integrin alpha11-beta1 complex: involved in, NAS PMID:19693543
- Integrin alpha2-beta1 complex: involved in, NAS PMID:19693543
- Integrin alpha3-beta3 complex: involved in, NAS PMID:19693543
- Integrin alpha4-beta1 complex: involved in, NAS PMID:30819933
- Integrin alpha4-beta7 complex: involved in, IDA PMID:22232704
- Integrin alpha5-beta1 complex: involved in, NAS PMID:22451694
- Integrin alpha6-beta1 complex: involved in, IMP PMID:9679049
- Integrin alpha9-beta1 complex: involved in, NAS PMID:19693543
- Integrin alphaE-beta7 complex: involved in, NAS PMID:38781659
- Integrin alphaIIb-beta3 complex: involved in, NAS PMID:19693543
- Integrin alphaL-beta2 complex: involved in, NAS PMID:19693543
- Integrin alphaM-beta2 complex: involved in, IDA PMID:18083624
- Integrin alphav-beta1 complex: involved in, NAS PMID:19693543
- Integrin alphav-beta3 complex: involved in, NAS PMID:19693543; IGI with VTN PMID:22505472
- Integrin alphav-beta5 complex: involved in, NAS PMID:19693543
- Integrin alphav-beta6 complex: involved in, NAS PMID:19693543
- Integrin alphav-beta8 complex: involved in, NAS PMID:11970960
- Integrin alphaX-beta2 complex: involved in, NAS PMID:19693543
- Multimerin-1 complex: involved in, IEA
- Platelet glycoprotein Ia* complex: involved in, IEA
- Tenascin-X complex: involved in, IEA

Further genes annotated to more specific terms (27):
- ACTN1 (actinin alpha 1)
- ACTN2 (actinin alpha 2)
- ACTN3 (actinin alpha 3)
- ADAMTS9 (ADAM metallopeptidase with thrombospondin type 1 motif 9)
- ARHGEF7 (Rho guanine nucleotide exchange factor 7)
- BCR (BCR activator of RhoGEF and GTPase)
- CCL21 (C-C motif chemokine ligand 21)
- CDH11 (cadherin 11)
- CORO2B (coronin 2B)
- CTTN (cortactin)
- DAG1 (dystroglycan 1)
- DDR1 (discoidin domain receptor tyrosine kinase 1)
- DLC1 (DLC1 Rho GTPase activating protein)
- PEAK1 (pseudopodium enriched atypical kinase 1)
- PIP5K1A (phosphatidylinositol-4-phosphate 5-kinase type 1 alpha)
- PTPRK (protein tyrosine phosphatase receptor type K)
- RCC2 (regulator of chromosome condensation 2)
- RHOD (ras homolog family member D)
- SRC (SRC proto-oncogene, non-receptor tyrosine kinase)
- TAOK2 (TAO kinase 2)
- TESK2 (testis associated actin remodelling kinase 2)
- THSD1 (thrombospondin type 1 domain containing 1)
- THY1 (Thy-1 cell surface antigen)
- TRIP6 (thyroid hormone receptor interactor 6)
- TSPAN11 (tetraspanin 11)
- VWA2 (von Willebrand factor A domain containing 2)
- WHAMM (WASP homolog associated with actin, golgi membranes and microtubules)
